GNG12
Homo sapiens, miEAA, miRTarBase mature

microRNAs (57):
hsa-miR-103a-3p, hsa-miR-107, hsa-miR-1182, hsa-miR-1238-3p, hsa-miR-128-3p, hsa-miR-1287-5p, hsa-miR-144-3p, hsa-miR-153-5p, hsa-miR-15a-5p, hsa-miR-15b-5p, hsa-miR-16-1-3p, hsa-miR-16-5p, hsa-miR-186-5p, hsa-miR-195-5p, hsa-miR-216a-3p, hsa-miR-216a-5p, hsa-miR-218-2-3p, hsa-miR-27a-3p, hsa-miR-27b-3p, hsa-miR-3065-5p, hsa-miR-3127-3p, hsa-miR-3135b, hsa-miR-3180-5p, hsa-miR-3529-3p, hsa-miR-3681-3p,
hsa-miR-3973, hsa-miR-423-5p, hsa-miR-424-5p, hsa-miR-4279, hsa-miR-4310, hsa-miR-4426, hsa-miR-4477b, hsa-miR-4647, hsa-miR-4662b, hsa-miR-4724-5p, hsa-miR-4775, hsa-miR-497-5p, hsa-miR-520a-5p, hsa-miR-525-5p, hsa-miR-548l, hsa-miR-5692a, hsa-miR-580-5p, hsa-miR-584-5p, hsa-miR-590-3p, hsa-miR-6504-3p, hsa-miR-670-3p, hsa-miR-6749-3p, hsa-miR-6756-3p, hsa-miR-6814-5p, hsa-miR-6816-3p,
hsa-miR-6832-3p, hsa-miR-6838-5p, hsa-miR-6870-3p, hsa-miR-7157-5p, hsa-miR-758-5p, hsa-miR-8063, hsa-miR-8080
